PMC4102598-ppat.1004274.s014.xlsx-Up- Or Down-regulated Gene IDs-Unnamed 12
Homo sapiens, Enrichr library Rummagene signatures

Study: PMC4102598
Set type: gene sets mined from supplementary tables of open-access papers
Resource: https://rummagene.com/

Labelled up (73):
ADGRG1, ALDH1A1, ANGPTL4, ANXA3, APOE, AREG, AZIN1, B3GNT5, CAPN2, CAPRIN2, CAV2, CCNE1, CCNE2, CDCA7, CGB1, CGB2, CGB3, CGB5, CGB7, CGB8, CIRBP, CNN3, EREG, FAIM, FSTL3,
GFRA1, HIF1A, HYI, IGFBP3, JUN, KCTD12, KLF6, LAYN, LHB, LMCD1, LOXL2, MMP7, MYBL2, MYH9, MYL9, NCEH1, ODC1, OXTR, PDGFA, PEG10, PLXNB3, POGLUT2, PRKAG2, PTX3, PYCR1,
RFC3, RGS2, RHOB, RND3, RRM2, S100A2, SAT1, SDC1, SERPINE1, SERPINE2, SGK1, SH2B3, SIK1, SLC4A7, SNAI2, SPARC, TAGLN, TCEAL5, TCERG1, THAP12, THBS1, THBS2, WWTR1
